enzyme-directed rRNA pseudouridine synthesis
Drosophila melanogaster, Gene Ontology annotations

The intramolecular conversion of uridine to pseudouridine during ribosome biogenesis where the enzyme specifies the site that becomes pseudouridylated without using a guide RNA.

Identifier: GO:0000455
Parent terms: is a rRNA pseudouridine synthesis
Aspect: biological process
Evidence codes: IBA biological aspect of ancestor; IEA electronic annotation

Genes annotated directly (3):
- RluA-2 (RluA pseudouridine synthase 2): involved in, IBA
- CG4338 (uncharacterized protein): involved in, IBA; IEA
- RluA-1 (RluA pseudouridine synthase 1): involved in, IBA
